Organism: Bos taurus
Source: Gene Ontology annotations
Aspect: biological process
Evidence codes: IEA electronic annotation

Genes annotated directly (3):
- AFF3 (ALF transcription elongation factor 3): involved in, IEA
- OSR1 (odd-skipped related transcription factor 1): involved in, IEA
- TWIST1 (twist family bHLH transcription factor 1): involved in, IEA

GO term: embryonic hindlimb morphogenesis
The process, occurring in the embryo, by which the anatomical structures of the hindlimbs are generated and organized. The hindlimbs are the posterior limbs of an animal.
Identifier: GO:0035116
Parent terms: is a embryonic limb morphogenesis; is a hindlimb morphogenesis
